Homocysteine
Homo sapiens, Harmonizome dataset CTD Gene-Chemical Interactions

A sulfur-containing amino acid consisting of a glycine core with a 2-mercaptoethyl side-chain. (Chemical Entities of Biological Interest Ontology, CHEBI_17230)

Link: http://ctdbase.org/detail.go?type=chem&acc=D006710
Set type: chemical
Association: gene-chemical associations by manual literature curation
Measurement: association by literature curation

Genes (80):
ACHE, ACTA2, AHCY, AKT1, APOA1, APP, BAX, BCHE, BCL2, BIRC2, BIRC3, CACNA2D1, CASP1, CASP3, CASP7, CAT, CBS, CCL2, CCL5, CDH3, COMT, COX5B, CRK, CXCL8, CYBB,
DES, DNMT1, EDN1, EIF2AK3, EIF2S1, ERN1, ERO1A, EXOSC4, GH1, GPX1, GRIN1, GSR, GSTM3, H3-4, H4C16, HSPA5, KEAP1, MAPK1, MAPK14, MAPK3, MECP2, MMP1, MMP9, MTHFR, MTR,
MTRR, NCF1, NFE2L2, NFKBIA, NFKBIB, NLRC3, NOS2, NOS3, NPHS1, NPHS2, NT5E, PON1, PRDX6, PYCARD, RAB1B, RAB9A, RELA, S100A4, SLC46A1, SOD1, SSR4, TIMP1, TJP1, TP53, VBP1,
VCAM1, VEGFA, VIM, VPS29, XBP1
